# HEP3B217 LIVER TenPx02

Organism: Homo sapiens
Source: Enrichr library CCLE Proteomics 2020
Set type: proteins with high abundance in a cell line or tissue by mass spectrometry
Resource: https://portals.broadinstitute.org/ccle

Genes (283):
CBS, AGPAT3, GAS2, RBP4, PROC, FABP1, DACH2, TMEM97, SERPINF1, MPC2, UPF3A, PECR, MYORG, GPD1L, HSD3B7, FGB, DNMT3A, CLYBL, SLC19A2, GBA2, FMO5, POP5, CAMSAP3, TRPV4, PROM1,
ELMOD2, PCID2, ABITRAM, TICAM1, HECW2, RFC1, AGT, RFC3, F7, C2, IMMP2L, RPS6KB2, TRIM24, SULT1C2, UBE2K, ARID3A, LPGAT1, MTHFS, A1CF, SRP9, DENND4A, PDZK1, SERPINA1, POGLUT2, PAH,
RPRD1A, MPDU1, MIS12, SEL1L, HPN, ADH6, SLC5A1, EPS8L3, NDRG2, SACK1G, BCL6, PUSL1, SALL2, KBTBD4, TRMT11, TGIF2, FES, SERPIND1, ASGR1, MVB12B, TMEM223, PPIL1, MEIS1, MAP4K4, PAGE2B,
IREB2, RFC2, ST6GAL1, ST3GAL6, MYH6, MLXIPL, ORM1, ASB3, TUBA8, SERPINF2, PON1, PPP6C, NTS, DERA, RELN, IDH2, PEX2, TESMIN, NADK2, FGA, NAA40, PRODH2, TF, SERPINI1, PHYHIPL,
SCYL3, SGK2, RBPMS2, MTTP, METTL16, GLTPD2, CCL20, CPT1C, WEE1, DDX17, SPIRE2, APOH, FER1L4, KNG1, SCYL2, PSPH, PIAS4, DUSP9, DHX15, SLC12A8, CAT, TTC38, FRMPD1, PC, HAL,
ASGR2, AGXT, GCHFR, HNF4A, AMD1, RFC5, HES1, SERPINA2, ACSL4, AK3, SMIM20, ATP2B2, HSD11B2, CDK11B, CKM, NUP210, TST, EEPD1, COIL, FEM1A, FRK, PROX1, HMGN3, C5, TREM1,
GPC3, EML4, APOA2, FGF13, EPM2A, RFC4, ABHD2, SYVN1, SPTBN1, ATAD2B, HNF1A, PEMT, FBXL12, PELI3, HSD17B7, TAPT1, HSD17B12, PSAT1, PRDM10, RAB1B, FGFR4, PLA2G12B, SKP2, GPR143, FEN1,
SLC31A1, MVD, NGEF, MGAT4A, C2orf72, NELFE, DPP3, METTL25, RPP21, PLP2, CYP3A4, GLYCTK, TEX9, CTAGE15, TTR, IRAK2, GCNT2, STYX, PGAM2, PDE8A, IPO9, CRISP3, ATP1A2, DMXL2, JAGN1,
SULT2A1, ZCCHC3, NELFCD, EIF2AK1, NPR2, ELOVL2, UGT2A3, ZXDB, MUCL3, FDPS, AHSG, MAMLD1, MRS2, SLC18B1, GPAM, PIAS1, ORM2, ENTPD5, TTBK1, GANAB, RAB17, TMEM33, ALDH4A1, GJB1, SLC2A2,
HEATR3, APOA1, CHKA, CEBPG, LYRM2, MBNL3, PPIL2, N4BP2, GLUD1, PUM1, ANAPC7, AMDHD1, EAF2, SERPING1, KCNN3, F2, SLC38A3, SLC22A9, CTAGE1, SERPINA5, ITIH2, NXN, AMBP, SIGLEC10, MIPOL1,
PPP6R3, RASSF4, PUS10, KLB, B3GNT1, GUF1, GC, ACVR2A, NELFB, EFHC1, RAD9A, PGPEP1, MPST, TRIM71, FGG, AMT, FMO4, SRP14, RARRES2, FGL1, ADCY10, ARHGEF10L, HID1, ELOVL6, GGPS1,
SLC39A3, PPP6R2, CEBPA, FLJ22184, CYP3A7, TAF3, F10, AFP
